Organism: Homo sapiens
Source: miEAA, HMDD precursor

microRNAs (4):
hsa-mir-195, hsa-mir-26a-1, hsa-mir-26a-2, hsa-mir-30b

microRNA set: Aortic Insufficiency
